kainic acid
Homo sapiens, DSigDB

Evidence: text mining of abstracts

Genes named with it (71):
- ABCA1 (ATP binding cassette subfamily A member 1): PMID 21316234, 23357115, 20534003, 20833150, 24381640, 19860851
- AQP4 (aquaporin 4): PMID 23180003, 23180003, 24630048, 23357720, 23357720, 22361023
- ARTN (artemin): PMID 22985671, 20971090, 21613508, 21613508, 20597970, 20599496
- ATP8A2 (ATPase phospholipid transporting 8A2): PMID 22574873, 21445350, 20383032, 22867059, 21315806, 22292013
- BCL2 (BCL2 apoptosis regulator): PMID 22842798, 19777382, 24393263, 19890018, 19779495, 20214503
- BDNF-AS (BDNF antisense RNA): PMID 22672085, 20865728, 20186743, 20186743, 21220014, 21220014
- CA3 (carbonic anhydrase 3): PMID 20807240, 20570717, 24409306, 20186306, 20333732, 19961903
- CA4 (carbonic anhydrase 4): PMID 20570717, 24288771, 21756906, 24252319, 24928403, 22052594
- CASP3 (caspase 3): PMID 24362327, 22842798, 24252213, 20637286, 22144346, 20438614
- CCR5 (C-C motif chemokine receptor 5): PMID 21741662, 21741662, 22248156, 20940264, 20940264, 24047524
- CD55 (CD55 molecule (Cromer blood group)): PMID 22533643, 21488091, 21635231, 21616128, 24412512, 23623775
- CDKN2A (cyclin dependent kinase inhibitor 2A): PMID 24582454, 23920381, 22348791, 20927644, 23736043, 23159308
- CDT1 (chromatin licensing and DNA replication factor 1): PMID 22215264, 21199574, 21199574, 24040792, 24040792
- CNR1 (cannabinoid receptor 1): PMID 19654014, 21469332, 21203567, 22079489, 22079489, 22019959
- CYREN (cell cycle regulator of NHEJ): PMID 21755553, 21829459, 21615350, 24630048, 24466212
- DCX (doublecortin): PMID 20333732, 22912847, 22912847, 20026272, 20971090, 23865384
- GAD2 (glutamate decarboxylase 2): PMID 21073550, 20232399, 24098270, 20346117, 21039523, 21123568
- GCG (glucagon): PMID 23271639, 23271639, 24105414, 22267247, 24828651
- GFAP (glial fibrillary acidic protein): PMID 22483962, 22475395, 23923068, 23356710, 20152803, 21840511
- GRIA1 (glutamate ionotropic receptor AMPA type subunit 1): PMID 23468421, 19914343, 23400781, 24748330, 24412648, 20579352
- GRIA4 (glutamate ionotropic receptor AMPA type subunit 4): PMID 20107073, 20708684, 22469055, 22291662, 24412648, 22659471
- GRIK1 (glutamate ionotropic receptor kainate type subunit 1): PMID 20660426, 21268287, 22778860, 23414088, 24525690, 24525690
- GRIK4 (glutamate ionotropic receptor kainate type subunit 4): PMID 21187105, 22489103, 24449200, 24449200, 23357115, 22052594
- GRIK5 (glutamate ionotropic receptor kainate type subunit 5): PMID 20230879, 22858680, 22483987, 25043179, 25043179, 21268287
- GRIN2A (glutamate ionotropic receptor NMDA type subunit 2A): PMID 21454656, 21544578, 21050279, 23909910, 24594605, 24967301
- GRIN2B (glutamate ionotropic receptor NMDA type subunit 2B): PMID 22027237, 21544578, 23721822, 23219884, 20951142, 20962769
- GRM1 (glutamate metabotropic receptor 1): PMID 22144346, 21521425, 20430074, 21269340, 24748330
- GRM2 (glutamate metabotropic receptor 2): PMID 20110361, 24747688, 21635231, 21593335, 22858680, 22858680
- GRM3 (glutamate metabotropic receptor 3): PMID 24747688, 24771426, 22469055, 22291662, 20579352, 22022961
- GRM5 (glutamate metabotropic receptor 5): PMID 21273662, 24747688, 24747688, 20430074, 21269340, 24748330
- GRM7 (glutamate metabotropic receptor 7): PMID 21268287, 23414088, 20951142, 24449200, 19962997, 20410204
- IDE (insulin degrading enzyme): PMID 23640537, 20034560, 23188702, 23188702, 22774807
- IGFBP1 (insulin like growth factor binding protein 1): PMID 23417642, 23417642, 20561541, 21756906, 19777341, 19777341
- IL10 (interleukin 10): PMID 24288771, 20398244, 20932983, 21477276, 21477276
- IL1B (interleukin 1 beta): PMID 19961903, 22423587, 20351014, 19674055, 23423359, 19816055
- IL6 (interleukin 6): PMID 21165322, 22797174, 22079154, 20398244, 21130693, 21456042
- ISYNA1 (inositol-3-phosphate synthase 1): PMID 22287959, 20363233, 20387223, 19816055, 20074624, 20155797
- JUP (junction plakoglobin): PMID 19655246, 21039523, 20960085, 21693144, 20384720, 24802057
- KAR: PMID 21623363, 23416300, 20660426, 22089239, 24742525, 20580634
- LDHA (lactate dehydrogenase A): PMID 19853865, 22144346, 21689734, 22330834, 24402869, 22892277
- MAPK10 (mitogen-activated protein kinase 10): PMID 22483987, 21316234, 21757544, 21757544, 22206897, 20534003
- MAPK3 (mitogen-activated protein kinase 3): PMID 23518641, 23770308, 21722713, 21609430, 23281060, 23281060
- MMP9 (matrix metallopeptidase 9): PMID 22135757, 24918931, 20303372, 22892277, 21483783, 24871660
- MTOR (mechanistic target of rapamycin kinase): PMID 21371020, 23724051, 20603607, 23016669, 23145776, 22613737
- MTR (5-methyltetrahydrofolate-homocysteine methyltransferase): PMID 20489728, 20388219, 22561409, 23391266, 21250988, 23832579
- NDOR1 (NADPH dependent diflavin oxidoreductase 1): PMID 22297176, 21454656, 22217527, 22217527, 20438614, 23721822
- NONO (non-POU domain containing octamer binding): PMID 20626060, 22205648, 22053705, 22053705, 23697901, 20963566
- NPY (neuropeptide Y): PMID 22437342, 20493588, 20837105, 24098270, 21915341, 23016669
- NSG1 (neuronal vesicle trafficking associated 1): PMID 23973645, 22348791, 23159308, 21477276, 19878534
- P2RY2 (purinergic receptor P2Y2): PMID 23828736, 23876319, 22001427, 22001427, 21250988, 22198387
- PLA2G7 (phospholipase A2 group VII): PMID 20865728, 23505288, 23493620, 21596030, 23197876, 21442415
- PNOC (prepronociceptin): PMID 21287579, 22382076, 22382076, 23337899, 23337899
- POMC (proopiomelanocortin): PMID 21991243, 20487238, 22659471, 23832579, 24225328
- PPT1 (palmitoyl-protein thioesterase 1): PMID 21044613, 23970931, 20418177, 22775297, 24041961, 20132210
- PRL (prolactin): PMID 20570717, 23711928, 21507086, 24252319, 22654849
- PTGES (prostaglandin E synthase): PMID 21219953, 21219953, 19658194, 19658194, 23591846, 23591846
- PVALB (parvalbumin): PMID 21488091, 21616128, 24098270, 21915341, 24412512, 23623775
- RHO (rhodopsin): PMID 23518770, 20633206, 23613534, 20211975, 21116103, 22205648
- RNASEH2A (ribonuclease H2 subunit A): PMID 20708684, 19779495, 22206897, 20833150, 20345908, 20219637
- ROS1 (ROS proto-oncogene 1, receptor tyrosine kinase): PMID 24127746, 22014163, 22324774, 21722713, 23281060
- S100A1 (S100 calcium binding protein A1): PMID 21402140, 24766228, 22982625, 21688212, 19674055, 24802057
- SLC12A5 (solute carrier family 12 member 5): PMID 20826666, 22160488, 22613737, 23293960, 24225328, 22044736
- SLC17A6 (solute carrier family 17 member 6): PMID 21073550, 24751569, 21807096, 21807096, 20650017, 24041961
- SLC25A20 (solute carrier family 25 member 20): PMID 20590632, 20570717, 21273662, 24409306, 21829756, 22612817
- SLC6A3 (solute carrier family 6 member 3): PMID 22986984, 23247592, 21255131, 20138847, 21763206, 22975146
- SPARC (secreted protein acidic and cysteine rich): PMID 24497135, 21807096, 21414921, 20833150, 24412648, 24412648
- TNF (tumor necrosis factor): PMID 19654014, 19654014, 20438614, 20438614, 23333565, 21372385
- TP53 (tumor protein p53): PMID 22612817, 19890018, 22436728, 20214503, 22330834, 21368852
- TRAPPC9 (trafficking protein particle complex subunit 9): PMID 22469063, 23518770, 20102705, 23518641, 22957946, 23288703
- TUBB4A (tubulin beta 4A class IVa): PMID 21514352, 24027107, 20580325, 24828651, 22786952
- WDTC1 (WD and tetratricopeptide repeats 1): PMID 22818293, 21445350, 22867059, 23507878, 23281060
